amnioserosa primordium
Drosophila melanogaster, Alliance of Genome Resources curated wild-type expression

Dorsalmost region of the ectoderm, which will develop into the amnioserosa (Stathopoulos and Newcomb, 2020).

Identifier: FBbt:00017000
Synonyms: P1 amnioserosa
Parent terms: is a developing embryonic structure; is a primordium; part of dorsal ectoderm; part of early extended germ band embryo

Genes expressed here (68):
- Ance (Angiotensin converting enzyme): (embryonic stage 10, RNA in situ); (embryonic stage 9, RNA in situ)
- Aplip1 (APPL-interacting protein 1): (embryonic stage 9, RNA in situ); (embryonic stage 10, RNA in situ)
- asrij (asrij): (embryonic stage 10, RNA in situ) PMID:12690451; (embryonic stage 11, RNA in situ) PMID:12690451
- bun (bunched): (embryonic stage 10, RNA in situ); (embryonic stage 9, RNA in situ)
- C15 (C15): (embryonic stage 9, RNA in situ); (embryonic stage 10, RNA in situ)
- C1GalTA (Core 1 Galactosyltransferase A): (embryonic stage 10, RNA in situ); (embryonic stage 9, RNA in situ)
- Calr (Calreticulin): (embryonic stage 9, RNA in situ); (embryonic stage 10, RNA in situ)
- CG12011 (uncharacterized protein): (embryonic stage 9, RNA in situ); (embryonic stage 10, RNA in situ)
- CG12768 (uncharacterized protein): (embryonic stage 10, RNA in situ); (embryonic stage 9, RNA in situ)
- CG13653 (uncharacterized protein): (embryonic stage 9, RNA in situ); (embryonic stage 10, RNA in situ)
- CG13868 (uncharacterized protein): (embryonic stage 9, RNA in situ); (embryonic stage 10, RNA in situ)
- CG13894 (uncharacterized protein): (embryonic stage 9, RNA in situ); (embryonic stage 10, RNA in situ)
- CG14427 (uncharacterized protein): (embryonic stage 10, RNA in situ); (embryonic stage 9, RNA in situ)
- CG43693 (uncharacterized protein): (embryonic stage 10, RNA in situ); (embryonic stage 9, RNA in situ)
- CG45263 (uncharacterized protein): (embryonic stage 10, RNA in situ); (embryonic stage 9, RNA in situ)
- CG8745 (uncharacterized protein): (embryonic stage 9, RNA in situ); (embryonic stage 10, RNA in situ)
- comm2 (comm2): (embryonic stage 10, RNA in situ); (embryonic stage 9, RNA in situ)
- dap (dacapo): (embryonic stage 10, RNA in situ); (embryonic stage 9, RNA in situ)
- Doc1 (Dorsocross1): (embryonic stage 9, RNA in situ); (embryonic stage 10, RNA in situ)
- Doc2 (Dorsocross2): (embryonic stage 10, RNA in situ); (embryonic stage 9, RNA in situ)
- Doc3 (Dorsocross3): (embryonic stage 10, RNA in situ); (embryonic stage 9, RNA in situ)
- egr (eiger): (embryonic stage 10, RNA in situ); (embryonic stage 9, RNA in situ)
- emc (extra macrochaetae): (embryonic stage 9, RNA in situ); (embryonic stage 10, RNA in situ)
- ERp60 (Endoplasmic reticulum p60): (embryonic stage 10, RNA in situ); (embryonic stage 9, RNA in situ)
- Esp (Epidermal stripes and patches): (embryonic stage 10, RNA in situ); (embryonic stage 9, RNA in situ)
- fj (four-jointed): (embryonic stage 9, RNA in situ); (embryonic stage 10, RNA in situ)
- Fum1 (Fumarase 1): (embryonic stage 10, RNA in situ); (embryonic stage 9, RNA in situ)
- Gbs-70E (Glycogen binding subunit 70E): (embryonic stage 9, RNA in situ); (embryonic stage 10, RNA in situ)
- geko (geko): (embryonic stage 9, RNA in situ); (embryonic stage 10, RNA in situ)
- Glut4EF (Glucose transporter 4 enhancer factor): (embryonic stage 9, RNA in situ); (embryonic stage 10, RNA in situ)
- Gs1 (Glutamine synthetase 1): (embryonic stage 10, RNA in situ); (embryonic stage 9, RNA in situ)
- GstD8 (Glutathione S transferase D8): (embryonic stage 9, RNA in situ); (embryonic stage 10, RNA in situ)
- hid (head involution defective): (embryonic stage 10, RNA in situ); (embryonic stage 9, RNA in situ)
- Jra (Jun-related antigen): (embryonic stage 9, RNA in situ); (embryonic stage 10, RNA in situ)
- Jupiter (jupiter): (embryonic stage 10, RNA in situ); (embryonic stage 9, RNA in situ)
- kay (kayak): (embryonic stage 10, RNA in situ); (embryonic stage 9, RNA in situ)
- LanA (Laminin A): (embryonic stage 10, RNA in situ); (embryonic stage 9, RNA in situ)
- lov (jim lovell): (embryonic stage 10, RNA in situ); (embryonic stage 9, RNA in situ)
- Lrt (Leucine-rich tendon-specific protein): (embryonic stage 10, RNA in situ); (embryonic stage 9, RNA in situ)
- mgl (Megalin): (embryonic stage 9, RNA in situ); (embryonic stage 10, RNA in situ)
- net (net): (embryonic stage 10, RNA in situ); (embryonic stage 9, RNA in situ)
- p130CAS (p130CAS): (embryonic stage 10, RNA in situ); (embryonic stage 9, RNA in situ)
- Pcyt1 (Phosphocholine cytidylyltransferase 1): (embryonic stage 9, RNA in situ); (embryonic stage 10, RNA in situ)
- peb (pebbled): (embryonic stage 10, RNA in situ); (embryonic stage 9, RNA in situ)
- Pepck1 (Phosphoenolpyruvate carboxykinase 1): (embryonic stage 9, RNA in situ); (embryonic stage 10, RNA in situ)
- Pgant9 (Polypeptide N-Acetylgalactosaminyltransferase 9): (embryonic stage 9, RNA in situ) PMID:16251381; (embryonic stage 10, RNA in situ) PMID:16251381
- prage (prage): (embryonic stage 10, RNA in situ); (embryonic stage 9, RNA in situ)
- ps (pasilla): (embryonic stage 10, RNA in situ); (embryonic stage 9, RNA in situ)
- pst (pastrel): (embryonic stage 10, RNA in situ); (embryonic stage 9, RNA in situ)
- retn (retained): (embryonic stage 10, RNA in situ); (embryonic stage 9, RNA in situ)
- rpr (reaper): (embryonic stage 10, RNA in situ); (embryonic stage 9, RNA in situ)
- rst (roughest): (embryonic stage 10, RNA in situ); (embryonic stage 9, RNA in situ)
- Sarm (Sterile alpha and Armadillo motif): (embryonic stage 10, RNA in situ); (embryonic stage 9, RNA in situ)
- sau (sauron): (embryonic stage 9, RNA in situ); (embryonic stage 10, RNA in situ)
- Sec24CD (Secretory 24CD): (embryonic stage 10, RNA in situ); (embryonic stage 9, RNA in situ)
- Sema5c (Semaphorin 5c): (embryonic stage 10, RNA in situ); (embryonic stage 9, RNA in situ)
- slim (scruin like at the midline): (embryonic stage 10, RNA in situ); (embryonic stage 9, RNA in situ)
- spo (spook): (embryonic stage 10, RNA in situ); (embryonic stage 9, RNA in situ)
- srp (serpent): (embryonic stage 10, RNA in situ); (embryonic stage 9, RNA in situ)
- TP53INP (Tumor protein p53 inducible nuclear protein): (embryonic stage 10, RNA in situ); (embryonic stage 9, RNA in situ)
- TRAM (TRAM): (embryonic stage 9, RNA in situ); (embryonic stage 10, RNA in situ)
- Ttd14 (TRPL translocation defect 14): (embryonic stage 9, RNA in situ); (embryonic stage 10, RNA in situ)
- tup (tailup): (embryonic stage 10, RNA in situ); (embryonic stage 9, RNA in situ)
- ush (u-shaped): (embryonic stage 9, RNA in situ); (embryonic stage 10, RNA in situ)
- Xbp1 (X box binding protein-1): (embryonic stage 10, RNA in situ); (embryonic stage 9, RNA in situ)
- Z600 (Z600): (embryonic stage 10, RNA in situ); (embryonic stage 9, RNA in situ)
- zen (zerknullt): (embryonic stage 7, RNA in situ) PMID:11703946; (embryonic stage 6, RNA in situ) PMID:11703946
- ZnT63C (Zinc transporter 63C): (embryonic stage 10, RNA in situ); (embryonic stage 9, RNA in situ)
